Set: Cytoskeleton (GO:0005856)
Species: Homo sapiens
Database: Enrichr library GO Cellular Component 2026
Set type: genes annotated to a Gene Ontology cellular component
Resource: http://www.geneontology.org/

Genes (592):
MYO1H, KRT4, ADD1, DYNLL1, TUBB8, TBCB, PREPL, PLEC, ACTB, ACTN4, LMOD3, ABRA, LMOD2, EML3, LLGL1, MYO1F, TENM1, CDC42EP1, HNRNPC, MAST1, GAS2L3, TBCC, HAP1, EZR, CNN2,
INCENP, MYLK3, MYO3A, HINT1, VILL, PLK1, KRT33A, SVIL, VIL1, KRT35, NEFH, LUZP1, SEPTIN14, PSRC1, EML4, KRT14, ACTRT3, FAM161B, FLNA, CDC42EP2, NHERF1, CDC42EP3, DNAI1, AVIL, MAST4,
CAPG, TUBB3, NF2, SNTG1, TM4SF19, CCSER2, EPPK1, MCF2, ARL3, MYOZ3, ITPKA, PPP1R42, KANK3, CLNS1A, MACF1, TWF1, SHROOM2, DISC1, MYO19, DCTN1, EML1, PARVB, ABLIM3, MYO15A, MYO9B,
SYNPO, SACK1D, KIF2C, TMOD1, DGKH, TCHH, ARPC2, MAP4, AGTPBP1, NOD2, TUBA3C, SHROOM4, CR1, HMMR, ACTR2, TEKT1, KRT25, PINK1, SPAG6, GTSE1, KRT28, TBCA, PPP2CA, MAP7D3, NSMF,
EPB42, SNAP25, FLII, PDLIM5, ARHGAP21, TUBB4A, PTPN21, ABLIM1, ALDOA, KATNB1, TMOD4, SAMD14, TEKT4, FAM107A, ARHGEF2, KATNBL1, DNAJA1, PALLD, LMO7, ROCK2, TEKT5, FRMD3, TAOK2, ITPKB, C10orf90,
ARHGDIB, TPM3, TEKT3, AUTS2, MYOZ1, KIF3A, TUBA4A, MASTL, VASP, EPB41L4A, MYLK, CEP131, KANK1, FSCN2, KIF18A, KRT24, CLIC5, CHP1, NUDCD2, ADCY10, DYRK3, CIMAP1B, MAPK1, CORO2B, SNX10,
FGR, MPP1, DLG4, CATIP, NEXN, CASP8, RAC1, SEPTIN1, KATNA1, SYNE2, AKAP4, ALMS1, SEPTIN8, TUBB4B, PARVG, KLHL41, APC2, KANK4, CDC42EP4, SEPTIN10, ADD3, ARL13B, CIMAP1D, MTCL1, BMERB1,
CFAP276, ANK3, NCOA5, AFAP1, MSN, MVP, DCX, SIPA1L1, KRT38, MYO1A, CKAP2, VCL, NES, KRT31, CTTN, CCNA1, KALRN, BIN1, S100A12, KRT36, KRT23, PDLIM4, FLNB, EPB41L2, FHOD3,
KRT26, CDK5RAP2, ACTA1, KLHL20, MARK4, CAPZB, TPX2, IFT43, BCAS3, CENPV, KRT6A, ZBTB35, ABL1, PRC1, TTC17, TUBA3E, CENPE, FILIP1, DSTN, MPZL2, ARPC1B, SCIN, KRT8, CTTNBP2NL, ALOX15B,
KRT33B, CKAP5, ARHGAP6, PARVA, FHOD1, EPB41L5, RAC3, LRRIQ1, TEKT2, HSPB1, SWAP70, SRCIN1, RND1, SPECC1L, POTEI, DGKQ, CLU, MAST2, SPAST, STPG3, KRT77, P4HB, KRT12, TUBG2, ACTR3B,
TRIOBP, LRPPRC, ACTRT1, TMOD3, FES, MAP7D1, MYO6, FRMD5, MAP2, ACTR3, ARPC1A, ARPC4, TUBB2A, RUSC1, CCT3, GYS2, LIMCH1, ACTL8, PAFAH1B1, PALMD, MAST3, TUBB2B, MAPRE3, TTC4, GFAP,
KLHL17, MYO5B, GSN, MTSS1, MYO7B, NOS1, ZC3H12A, EDA, AURKA, CDCA8, ADCY8, DYRK1A, ACTL9, CFAP58, BAIAP2L1, MPRIP, MYO1G, SPRY2, SNCA, SEPTIN9, KRT10, TUBGCP4, CCNB2, KRT37, FMN2,
SORBS2, TMOD2, S100A9, PRKRIP1, KRT27, S100A8, OPHN1, IGF2BP2, CHMP5, MAPRE2, MAPT, TUBA1C, KRT1, SYN1, DYRK2, CDC42BPG, IQGAP2, KRT9, DIAPH3, MTUS2, MTSS2, TNIK, KRT80, PLEKHN1, PPP1R12A,
KRT34, KLHL5, UTRN, PDXP, C15orf62, KRT39, BIN3, SLC4A1, BASP1, POTEJ, SYNPO2L, LOC100653049, NEFM, FSCN1, ACTA2, MSRB1, ADAM17, KRT17, PDLIM7, ARPC5L, TUBA1B, ANAPC7, NEB, RHOF, KATNAL1,
SEPTIN2, CDC42EP5, WAS, SAXO1, KATNAL2, FARP1, MARCKS, DYRK4, CCDC110, SMTN, PDLIM1, DMD, HIP1, SEPTIN5, TUBA8, ATXN7, KRT13, CDC42, CFL1, GYPC, TLN2, PPP1R9A, PPL, CAPZA3, GBP1,
ACTN2, SHTN1, MPP2, RFLNB, RHOBTB2, RHOG, PPP1R9B, AHNAK, MID1IP1, CORO1C, TRIP6, MYO1D, MFHAS1, THAP6, CLIC4, ARPC3, SYNM, ACTG1, ANLN, CALD1, SAXO2, AKAP9, SPTA1, HAUS3, CFL2,
MAEA, FBXW11, IQGAP1, DBN1, MICAL1, TUBA1A, POTEE, STK38L, ZYX, PRKCE, SLAIN2, IFIT5, MYO1E, EPB41, RIPK2, ZNF185, TMEM63B, KLHL2, USH1G, ARSJ, LAD1, HTRA2, CAPZA1, DENND2A, LSP1,
CKAP2L, SPTBN1, ACTBL2, CDC42BPB, PEAK1, DPYSL2, TPM2, BAIAP2, WIPF1, LRRC10, GAN, CD2AP, STOM, PPP2R1A, MAP7, ACTC1, AKAP13, PCIF1, RIPOR2, LCP1, TUBB1, RHOBTB1, MYO5A, TAGLN2, TUBB,
PKP4, AMPH, ZNF774, FYB1, CASK, TAGLN3, KLHL27, DES, CEP295, GAPDH, CDC42BPA, ROCK1, SEPTIN7, DYNLL2, KRT18, MARK1, RASSF1, PTK2, EVPL, ARHGDIA, GTF2F2, LRRFIP1, ARPC5, CDH1, FER,
KRT15, LDB3, WASL, AGBL3, ACTRT2, ADD2, AGBL4, TPM1, BICD1, BFSP2, SYNPO2, CIMAP1A, WASF1, KRT19, LIMD2, PCLO, CAPZA2, AGBL1, TRPC4, ABLIM2, ARHGAP36, POTEF, CIMAP1C, EPB41L3, AGBL2,
MYO1C, ACTG2, WASF2, TUBA3D, LYLDT1, TTLL3, FMN1, CUL3, PKN2, MYH9, TEC, SESTD1, ACTL10, MYL2, MYOT, SDCBP, MTUS1, TTLL8, TEX35, MYO1B, ENKD1, SEPTIN11, LIMA1, VIM, CNN3,
SPATA7, FILIP1L, SEPTIN12, MYOZ2, KRT20, SHROOM3, MYO5C, EPB41L4B, FSCN3, KIFC3, SEPTIN6, SCNN1D, RAC2, CCDC146, SKA1, CNN1, KIFAP3, DHX9, BIRC5, HAX1, SEPTIN3, AGBL5, PDLIM2, MAPK3, RIGI,
LMOD1, CLIP1, TAOK1, NAV1, ITGB1BP1, AURKB, RHBG, DDX20, KRT40, SELE, STOML2, LYST, AIF1L, TPM4, SPTB, KIF3B, KLHL4, DAPK1, MAP7D2, SLC30A9, EPB41L1, KRT16, ACTL7A, FHL2, ALDOC,
SEPTIN4, TTLL6, ABL2, ACTL7B, JUP, ANK1, SIGLEC10, DMTN, PEAK3, AMBRA1, MYO7A, ARL2, DTNBP1, CARMIL2, KRT32, UXT, DST
